Organism: Danio rerio
Source: Alliance of Genome Resources disease annotations
Evidence codes: IEA electronic annotation

Associated genes (8):
- mhc1zca (major histocompatibility complex class I ZCA): implicated via orthology, IEA based on HLA-B (Hsa)
- mhc1zba (major histocompatibility complex class I ZBA): implicated via orthology, IEA based on HLA-B (Hsa)
- mhc1zea (major histocompatibility complex class I ZEA): implicated via orthology, IEA based on HLA-B (Hsa)
- mhc1uma (major histocompatibility complex class I UMA): implicated via orthology, IEA based on HLA-B (Hsa)
- mhc1zja (major histocompatibility complex class I ZJA): implicated via orthology, IEA based on HLA-B (Hsa)
- mhc1zfa (major histocompatibility complex class I ZFA): implicated via orthology, IEA based on HLA-B (Hsa)
- mhc1zda (major histocompatibility complex class I ZDA): implicated via orthology, IEA based on HLA-B (Hsa)
- mhc1uba (major histocompatibility complex class I UBA): implicated via orthology, IEA based on HLA-B (Hsa)

Disease: birdshot chorioretinopathy
A posterior uveitis characterized by multiple small, hypopigmented, cream-colored choroidal lesions scattered symmetrically in the fundus primarily around the optic disc that presents in patients as blurred vision, floaters, photopsia, scotoma and nyctalopia.
Identifier: DOID:0111079
Synonyms: birdshot chorioretinitis; birdshot retinochoroiditis; birdshot retinochoroidopathy; BSCR; vitiliginous choroiditis
Parent terms: is a chorioretinitis; is a White Dot Syndromes
